mycosis fungoides
Rattus norvegicus, Rat Genome Database disease ontology annotations

A chronic, malignant T-cell lymphoma of the skin. In the late stages, the LYMPH NODES and viscera are affected.

Identifier: DOID:8691
Synonyms: MF; mycosis fungoides lymphoma
Parent terms: is a primary cutaneous T-cell non-Hodgkin lymphoma
Evidence codes: ISO sequence orthology

Genes annotated directly (5):
- Tnfrsf1b (TNF receptor superfamily member 1B): ISO from CTD PMID:26258847
- Hif1a (hypoxia inducible factor 1 subunit alpha): ISO PMID:24127318
- RT1-Bb (RT1 class II, locus Bb): susceptibility, ISO PMID:15761416
- Sod2 (superoxide dismutase 2): ISO PMID:20833513
- Clu (clusterin): disease progression, ISO PMID:23702390
